GO term: store-operated calcium entry
Species: Homo sapiens
Database: Gene Ontology annotations
Description: A calcium ion entry mechanism in the plasma membrane activated by the depletion of calcium ion from the internal calcium ion store in the endoplasmic reticulum.
Identifier: GO:0002115
Synonyms: capacitative calcium entry; SOCE; store-operated calcium import
Parent terms: is a calcium ion transport
Aspect: biological process
Evidence codes: IBA biological aspect of ancestor; IDA direct assay; IEA electronic annotation; IMP mutant phenotype

Genes annotated directly (10):
- MS4A1 (membrane spanning 4-domains A1): involved in, IMP PMID:12920111
- STIMATE (STIM activating enhancer): involved in, IDA PMID:26644574
- ORAI1 (ORAI calcium release-activated calcium modulator 1): involved in, IDA PMID:16921383; IDA PMID:19182790; IDA PMID:26221052; IDA PMID:28219928; 5 more
- STIM1 (stromal interaction molecule 1): involved in, IDA PMID:19182790; IDA PMID:28219928; IBA
- STIM2 (stromal interaction molecule 2): involved in, IBA
- CRACR2B (calcium release activated channel regulator 2B): involved in, IMP PMID:20418871
- ORAI2 (ORAI calcium release-activated calcium modulator 2): involved in, IDA PMID:19182790; IDA PMID:32415068; IBA; IEA
- CRACR2A (calcium release activated channel regulator 2A): involved in, IMP PMID:20418871
- SRL (sarcalumenin): involved in, IBA
- ORAI3 (ORAI calcium release-activated calcium modulator 3): involved in, IDA PMID:19182790; IDA PMID:32415068; IBA; IEA
